PRKCA (protein kinase C alpha)
Homo sapiens, TransmiR v3, literature

Repressed microRNAs (1):
- hsa-mir-15a: PMID 19117988
